Organism: Homo sapiens
Source: Human Phenotype Ontology gene annotations

Genes with this phenotype in their diseases (9):
- CLTC (clathrin heavy chain): intellectual developmental disorder, autosomal dominant 56 (OMIM:617854, 1/12)
- VPS4A (vacuolar protein sorting 4 homolog A): cerebellar hypoplasia-intellectual disability-congenital microcephaly-dystonia-anemia-growth retardation syndrome (OMIM:619273, 1/6)
- LAMA2 (laminin subunit alpha 2): Laminin subunit alpha 2-related congenital muscular dystrophy (ORPHA:258, occasional)
- INTS11 (integrator complex subunit 11): neurodevelopmental disorder with motor and language delay, ocular defects, and brain abnormalities (OMIM:620428, 2/2)
- FA2H (fatty acid 2-hydroxylase): Autosomal recessive spastic paraplegia type 35 (ORPHA:171629, occasional)
- CCDC88C (coiled-coil and HOOK domain protein 88C): spinocerebellar ataxia type 40 (OMIM:616053, 2/2); Spinocerebellar ataxia type 40 (ORPHA:423275, frequent)
- RORA (RAR related orphan receptor A): intellectual developmental disorder with or without epilepsy or cerebellar ataxia (OMIM:618060, 1/9)
- DPM1 (dolichyl-phosphate mannosyltransferase subunit 1, catalytic): congenital disorder of glycosylation type 1E (OMIM:608799); DPM1-CDG (ORPHA:79322, occasional)
- SETX (senataxin): spinocerebellar ataxia, autosomal recessive, with axonal neuropathy 2 (OMIM:606002)

Phenotype: Pontocerebellar atrophy
Atrophy affecting the pons and the cerebellum.
Identifier: HP:0006879
Synonyms: Cerebellopontine atrophy
Parent terms: is a Cerebellar atrophy; is a Abnormal pons morphology
